Set: CD8+ Memory/Effector T CL0000625
Species: Homo sapiens
Database: Enrichr library Azimuth Cell Types 2021
Set type: marker genes of a cell type
Resource: https://azimuth.hubmapconsortium.org/

Genes (10):
CD8A NKG7 DUSP2 RPL34 CCL5 CST7 TC2N CD3E IL7R IL32
